anandamide
Homo sapiens, Harmonizome dataset Guide to Pharmacology Chemical Ligands of Receptors

A fatty amide obtained by the formal condensation of arachidonic acid with ethanolamine. (Chemical Entities of Biological Interest Ontology, CHEBI_2700)

Link: http://www.guidetopharmacology.org/GRAC/LigandDisplayForward?ligandId=2364
Set type: ligand (chemical)
Association: receptor-ligand (chemical) associations by expert curation
Measurement: association by literature curation

Genes (12):
CACNA1G, CACNA1H, CACNA1I, CNR1, CNR2, GLRA1, GPR18, GPR55, KCNK3, KCNK9, TRPM8, TRPV1
